# prostaglandin transmembrane transporter activity

Organism: Rattus norvegicus
Source: Gene Ontology annotations
Aspect: molecular function
Evidence codes: IBA biological aspect of ancestor; IDA direct assay; IEA electronic annotation; ISO sequence orthology; ISS sequence or structural similarity

Enables the transfer of prostaglandins from one side of a membrane to the other. A prostaglandin is any of a group of biologically active metabolites which contain a cyclopentane ring due to the formation of a bond between two carbons of a fatty acid. They have a wide range of biological activities.

Genes annotated directly (7):
- Slc22a1 (solute carrier family 22 member 1): enables, ISS; IEA; ISO
- Slc22a6 (solute carrier family 22 member 6): enables, IDA PMID:9228014; ISS; IEA; ISO
- Slc22a7 (solute carrier family 22 member 7): enables, IDA PMID:11504818; IDA PMID:9650585; IEA; ISO
- Slc22a8 (solute carrier family 22 member 8): enables, ISO
- Slco1b2 (solute carrier organic anion transporter family member 1B2): enables, ISO
- Slco2a1 (solute carrier organic anion transporter family, member 2a1): enables, IBA; ISO
- Slco2b1 (solute carrier organic anion transporter family, member 2b1): enables, ISO

Genes annotated directly: enables, ISS; ISO (4):
- Abcc4 (ATP binding cassette subfamily C member 4)
- Slco4a1 (solute carrier organic anion transporter family, member 4a1)
- Slco3a1 (solute carrier organic anion transporter family, member 3a1)
- Slc22a2 (solute carrier family 22 member 2)

Identifier: GO:0015132
Parent terms: is a icosanoid transmembrane transporter activity
